GO term: endocardial cushion fusion
Species: Rattus norvegicus
Database: Gene Ontology annotations
Description: The cell-cell adhesion process of mesenchymal cardiac cushion cells that contributes to the process of cushion shaping.
Identifier: GO:0003274
Parent terms: is a cell adhesion involved in heart morphogenesis; is a cell-cell adhesion; part of endocardial cushion morphogenesis
Aspect: biological process
Evidence codes: ISO sequence orthology

Genes annotated directly (1):
- Cplane2 (ciliogenesis and planar polarity effector complex subunit 2): acts upstream of or within, ISO

Genes annotated directly: involved in, ISO (4):
- Gata5 (GATA binding protein 5)
- Acvr1 (activin A receptor type 1)
- Tgfbr2 (transforming growth factor, beta receptor 2)
- Tgfb2 (transforming growth factor, beta 2)
